Disease: periventricular nodular heterotopia 7
Species: Homo sapiens
Database: GenCC gene-disease validity submissions
Identifier: MONDO:0014966

Genes (1):
- NEDD4L (NEDD4 like E3 ubiquitin protein ligase): strong (autosomal dominant, Ambry Genetics); definitive (autosomal dominant, ClinGen) PMID:27694961 PMID:28515470; strong (autosomal dominant, Labcorp Genetics (formerly Invitae)) PMID:27694961; strong (autosomal dominant, G2P) PMID:23934111 PMID:27694961; 1 more
